INO80
Homo sapiens, miEAA, NPInter mature

microRNAs (6):
hsa-miR-1251-5p, hsa-miR-1296-5p, hsa-miR-425-3p, hsa-miR-515-3p, hsa-miR-519e-3p, hsa-miR-617
